X-linked hypophosphatemic rickets
Rattus norvegicus, Alliance of Genome Resources disease annotations

A rickets that has material basis in X-linked mutations in the PHEX gene that lead to increased circulating levels of FGF-23, a phosphate-regulating hormone (phosphatonin), that leads to reduced renal phosphate reabsorption and consequently abnormal bone mineralization.

Identifier: DOID:0050445
Synonyms: FAMILIAL X-LINKED HYPOPHOSPHATEMIC VITAMIN D REFRACTORY RICKETS; XLH; XLHR; X-linked dominant hypophosphatemic rickets; X-linked hypophosphatemia; X-linked vitamin D resistant rickets
Parent terms: is a X-linked dominant disease; is a Familial Hypophosphatemic Rickets
Evidence codes: IEA electronic annotation

Associated genes (4):
- Fgf2 (fibroblast growth factor 2): implicated via orthology, IEA based on FGF2 (Hsa)
- Fgf23 (fibroblast growth factor 23): implicated via orthology, IEA based on FGF23 (Hsa)
- Phex (phosphate regulating endopeptidase X-linked): implicated via orthology, IEA based on PHEX (Hsa), Phex (Mmu)
- Fam20c (FAM20C, golgi associated secretory pathway kinase): marker via orthology, IEA based on FAM20C (Hsa)
